SPL3 binding targets
Arabidopsis thaliana, Plant Cistrome DAP-seq (O'Malley et al. 2016)

Family: SBP
Product: squamosa promoter binding protein-like 3
GEO sample: GSM1925634
Assay: DAP-seq on PCR-amplified, unmethylated leaf genomic DNA
Peaks: 1076
Target rule: peak summit from 1,000 bp upstream to 200 bp downstream of the gene start

Genes with a peak near their start (288):
A/N-InvB, A/N-InvD, ACA7, AGL21, AGL66, AGL8, ARF8, ASPG1, AT1G01450, AT1G03830, AT1G06270, AT1G06645, AT1G08315, AT1G10980, AT1G11780, AT1G12938, AT1G14260, AT1G16350, AT1G19210, AT1G20795, AT1G21420, AT1G21550, AT1G21560, AT1G22660, AT1G23149,
AT1G23150, AT1G23580, AT1G26470, AT1G28630, AT1G28640, AT1G30730, AT1G31790, AT1G33840, AT1G33860, AT1G47370, AT1G47980, AT1G49290, AT1G49520, AT1G52930, AT1G56150, AT1G56320, AT1G61090, AT1G62490, AT1G62500, AT1G62780, AT1G67910, AT1G67920, AT1G68390, AT1G68570, AT1G69760,
AT1G76210, AT1G76580, AT1G77640, AT2G01023, AT2G01422, AT2G02780, AT2G02840, AT2G08986, AT2G14870, AT2G14878, AT2G16225, AT2G16594, AT2G16595, AT2G16790, AT2G16800, AT2G20920, AT2G22320, AT2G25130, AT2G26920, AT2G28680, AT2G30310, AT2G33847, AT2G34990, AT2G35450, AT2G35460,
AT2G41231, AT2G41390, AT2G41550, AT2G43450, AT2G43470, AT2G43860, AT2G43880, AT2G44370, AT2G45610, AT3G02910, AT3G03290, AT3G04980, AT3G05270, AT3G06520, AT3G09585, AT3G09960, AT3G11450, AT3G11460, AT3G11740, AT3G12410, AT3G12835, AT3G12840, AT3G13223, AT3G13224, AT3G13227,
AT3G15040, AT3G15604, AT3G17152, AT3G17720, AT3G20220, AT3G21460, AT3G21940, AT3G25660, AT3G27900, AT3G28500, AT3G29050, AT3G29560, AT3G29760, AT3G44170, AT3G46070, AT3G46540, AT3G48298, AT3G49210, AT3G49550, AT3G50895, AT3G52440, AT3G56408, AT3G56880, AT3G57770, AT3G57980,
AT3G59890, AT3G60238, AT3G60420, AT3G60690, AT3G62890, AT4G02820, AT4G10130, AT4G10140, AT4G14200, AT4G15740, AT4G16560, AT4G19430, AT4G21140, AT4G21970, AT4G22160, AT4G22485, AT4G22505, AT4G22630, AT4G27700, AT4G31360, AT4G31740, AT4G33945, AT4G34950, AT4G36090, AT4G36610,
AT4G40040, AT4G40042, AT5G01732, AT5G02850, AT5G04160, AT5G04840, AT5G05050, AT5G06050, AT5G08565, AT5G10020, AT5G10980, AT5G16810, AT5G18740, AT5G18850, AT5G21960, AT5G23700, AT5G23989, AT5G25870, AT5G27170, AT5G27730, AT5G37870, AT5G39560, AT5G39570, AT5G40810, AT5G42280,
AT5G42700, AT5G45060, AT5G45180, AT5G45920, AT5G46600, AT5G47070, AT5G49470, AT5G51890, AT5G57170, AT5G57720, AT5G59000, AT5G59330, AT5G60080, AT5G61470, AT5G61890, AT5G62200, AT5G62900, AT5G65340, AT5G67350, AT7SL-1, ATFP8, ATOEP16-4, ATSAC1B, AUF1, BHLH101,
BRCC36A, BRG2, CLE26, CLE40, CNGC15, CYCD5;1, CYP716A1, CYP76C2, DAD1, DMP2, EMB2423, ERF2, ERF4, EXPA12, FAR5, FSD1, GCP2, GER2, GIP1, GOS12, GPCR, GPX8, GRP16, HA11, HA4,
HB-8, HHP4, HPL1, HSF3, ILR1, IRX12, LCR22, LFY, LSH8, MAPKKK5, MEE3, MIM, MIR169c, MIR398b, MIR408, MKK10, MOT1, MYB80, MYB85, NCED3, NF-YB13, NRAMP6, NUDT22, PAA2, PAB6,
PAS2, PBRP, PCK2, PGSIP7, PIRL6, PLIM2b, PLP3b, PUM12, RAB18, RABG3E, RAC3, RALFL3, RAPTOR1, RHL41, RL3, RLM1, ROPGEF14, RRS1, RS31, RS40, SEC61 BETA, SHA, SIEL, SPPL4, SS3,
STL2P, STN7, TEL1, TGH, TIM23-3, TPD1, TT2, UCP3, WRKY31, XTH14, YUC11, ZIP2, ZIP5
